# protein-N-terminal asparagine amidohydrolase activity

Organism: Saccharomyces cerevisiae S288C
Source: Gene Ontology annotations
Aspect: molecular function
Evidence codes: IBA biological aspect of ancestor; IDA direct assay; IEA electronic annotation; IMP mutant phenotype

Catalysis of the reaction: N-terminal L-asparaginyl-[protein] + H+ + H2O = N-terminal L-aspartyl-[protein] + NH4+. This reaction is the deamidation of an N-terminal asparagine residue in a peptide or protein.

Genes annotated directly (1):
- NTA1 (amidase): enables, IDA PMID:23218487; IDA PMID:7744855; IMP PMID:7744855; IEA; 1 more

Identifier: GO:0008418
Parent terms: is a protein asparagine deamidase activity
